Corticobasal degeneration
Homo sapiens, Enrichr library DisGeNET

Set type: genes associated with a disease
Resource: https://www.disgenet.org

Genes (13):
- MRS2 (magnesium transporter MRS2)
- YWHAQ (tyrosine 3-monooxygenase/tryptophan 5-monooxygenase activation protein theta)
- GRN (granulin precursor)
- APOE (apolipoprotein E)
- LAMC2 (laminin subunit gamma 2)
- MAPT (microtubule associated protein tau)
- IRS1 (insulin receptor substrate 1)
- LRRK2 (leucine rich repeat kinase 2)
- NOS1 (nitric oxide synthase 1)
- TARDBP (TAR DNA binding protein)
- CSF2 (colony stimulating factor 2)
- NGF (nerve growth factor)
- BDNF (brain derived neurotrophic factor)
